B1 bradykinin receptor (BDKRB1)
Therapeutic Target Database, clinical trial target

Gene: BDKRB1
Synonyms: BRADYB1; BK-1 receptor; B1R
Class: GPCR rhodopsin
Function: This is a receptor for bradykinin. Could be a factor in chronic pain and inflammation.

Drugs by highest clinical status
Phase 2: SSR-240612 (antagonist); Safotibant (modulator)
Phase 1: BI 113823 (modulator)
Investigative: Ac-Lys-[Leu(8)]-des-Arg(9)-BK (antagonist); NVP-SAA164 (antagonist); Des-Arg10-Kallidin (inhibitor); Des-Arg10-Leu9-Kallidin (inhibitor); H-DArg-Arg-Pro-Hyp-Gly-Igl-Ser-D-BT-OH(JMV1638) (inhibitor); H-Lys-Arg-Pro-Hyp-Gly-Thi-Ser-D-BT-OH(JMV1669) (inhibitor); Des-Arg(9)-[Leu(8)]-BK (antagonist); H-Lys-Arg-Pro-Hyp-Gly-Igl-Ser-D-BT-OH(JMV1645) (inhibitor); JMV1431 (inhibitor)
